Organism: Homo sapiens
Source: miEAA, miRPathDB GO Biological process mature

microRNAs (3):
- hsa-miR-191-5p
- hsa-miR-34a-5p
- hsa-miR-362-5p

microRNA set: regulation of necroptotic process
